phosphoacetylglucosamine mutase activity
Caenorhabditis elegans, Gene Ontology annotations

Catalysis of the reaction: N-acetyl-alpha-D-glucosamine 1-phosphate = N-acetyl-D-glucosamine 6-phosphate.

Identifier: GO:0004610
Parent terms: is a intramolecular phosphotransferase activity
Aspect: molecular function
Evidence codes: IBA biological aspect of ancestor; IEA electronic annotation

Genes annotated directly (1):
- pgm-3 (Phosphoacetylglucosamine mutase): enables, IEA; IBA
